Organism: Homo sapiens
Source: GTRD 20.06 (part 1 of 7)
Method: at least one ChIP-seq meta-cluster of the factor in the promoter, -1000 to +100 bp from the transcription start site

Bound genes (17056):
ENSG00000177770, DAPK1, FBXO38, HNRNPM, UBE2Q2P1, ENSG00000248215, RNU7-171P, ENSG00000259691, GLS2, TRIM43B, HKDC1, ENSG00000224388, ENSG00000224971, ZKSCAN8, ENSG00000255342, AFG1L, RAB6B, HPX, PCDHA2, ENSG00000273112, ZNF678, IGLL5, AOC1, TNRC6B, KPNA3,
C1QTNF6, ANKRD13B, ENSG00000267376, IRF8, NEXN, TET2, LOC105369306, GBA1LP, ENSG00000229338, BPGM, ENSG00000211643, QRSL1P1, ENSG00000177738, EPS8L2, CPNE8, ENSG00000271625, GTPBP8, MLH3, PCSK6, LINC01954, SLC39A12, BPIFB9P, TMEM25, MIR137HG, MIR4486,
ATP2A1, CD151, KLK13, MPHOSPH8, MOGAT3, ENSG00000249271, ENSG00000253454, DLL4, PNMA8B, SLC25A6, ENSG00000279842, ENSG00000274051, ECHDC2, ENSG00000260345, ENSG00000237784, ACADM, AC063919.1, LRRC17, AGER, C11orf91, FOXD3-AS1, AP001021.3, RNU1-84P, ENSG00000233990, ENSG00000260157,
SBNO1, INTS7, ENSG00000256189, ENSG00000276609, CTNNAL1, ENSG00000276412, LINC01287, SKA2, MYL12B, CYP1B1-AS1, PPHLN1, GFRA4, IGF2BP3, EDRF1, ST3GAL6, CDC123, BRDT, ZRSR2P1, RESP18, ZNF496, ENSG00000247872, RFWD3, ENSG00000231280, TRAPPC1, TM4SF1,
MIR6806, SNUPN, DNAJC25-GNG10, MIR575, SPMAP2L, ZNF445, GRAMD2B, ENSG00000236278, ENSG00000213604, GHET1, KDM3B, DDX6, HBZ, PGRMC2, H2AC16, NUDT18, ZSCAN5A, SLC25A53, ENSG00000246982, AC005726.5, ENSG00000273291, MIR643, CASP10, WDR82, RPL21P97,
AC007950.2, ZNF793, LZTR1, CWC27, LINC01757, MIR7-3, RPL6P10, SIPA1L1-AS1, HCRTR1, CD33, ARL15, TEF, TUBA1A, HSD17B11, PIGBOS1, AL365318.1, ENSG00000259251, C2orf92, GLRX5P3, EVA1CP5, LINC01036, SSU72L6, PDE4C, MOB1B, TUBA3FP,
GPATCH3, OGA, SOCS5P3, AC008875.1, COX7A1, SCML4, JCHAIN, HSPA6, HSPB9, ZNF561-AS1, LOC100133102, LDLRAP1, MEF2D, ENSG00000236136, DNAJC2, ENSG00000228958, ENSG00000264538, TCEAL4, CIMIP4, AC243829.1, LINC02226, ENSG00000273596, AKR1B15, ZXDC, RPL7AP39,
AC090115.1, MIR26A2, PLA2G7, ELK1, EIPR1, BCL6B, SNRNP48, ABCD4, RPL36P6, AC008147.2, CMTM6, MIR6719, LARGE2, AC027288.1, RPL10AP6, TRIM56, UBXN1, TUBB3, APLP2, LINC01815, ENSG00000260240, ENSG00000260836, ARL2BP, SEMA7A, AC131157.1,
MYSM1, ENSG00000269706, AF213884.3, ENSG00000275939, ENSG00000270788, MIR5685, HAUS8, LINC01300, UGT3A2, TMEM127, ENSG00000261356, DENND2D, HAT1, ENSG00000259308, ENSG00000224069, TUBB4B, OR2T4, RPL17P50, IL27RA, GSPT2, TRG-AS1, RNVU1-22, S100B, ENSG00000235298, TLX1,
ENSG00000215368, DICER1-AS1, ENSG00000224570, SCARB2, ENSG00000272734, RN7SKP151, CRADD, RPL9P30, ENSG00000225344, ZNF501, LINGO1, MOK, NENF, NFKB1, CUL5, DRC11, OAT, ZNF653, MIR337, ENSG00000273352, LINC01082, PCYT1B, ENSG00000240869, CALCB, MAD1L1,
EPB42, RDH5, COX7B, LINC01875, ENSG00000213376, JRK, AP3M2, SLC25A37, BST2, AL353052.2, VIRMA-DT, LYL1, FBXO44, ENSG00000221879, ENSG00000278330, ENSG00000259217, AC078802.1, NLE1, CACNG7, ENSG00000235746, LOC105379699, RAB41, CYP51A1, MRPL10, RIDAP2,
SEMA3C, CABLES1, ENSG00000279446, ENSG00000232412, ENSG00000280034, NIPA1, LINC-PINT, UBN2, PSEN2, ENSG00000267477, ENSG00000233455, FOXN3-AS2, HP1BP3, SOX2-OT, ENSG00000258648, TSLP, MAPK6-DT, ENSG00000276771, P4HA3-AS1, ENSG00000235559, AC110048.2, EPCIP, MTDHP1, AGRN, ENSG00000224321,
GCC2-AS1, ATP5F1B, FAM221B, BRPF1, ADAMTS3, EPS8, EDNRB, MYCNUT, ENSG00000259130, FIG4, USB1, CXCL1, SRRM1, LCORL, SUPT5H, ENSG00000248727, AC026979.1, RAD54B, MAPK1IP1L, GBX2-AS1, ADAMTS10, ZNF552, MTND3P8, REDIC1, ENTR1,
DNAI4, STRADB, ENSG00000182921, RFX8, AL353803.4, LINC01484, YBX1, ENSG00000237008, NOLC1, LINC02728, PTCHD4, THNSL2, ENSG00000258964, VN1R90P, ELF5, SPTAN1, FAM131B, DNAJC18, ENSG00000253908, ENSG00000231113, AL355310.3, ENSG00000258900, VRK3, PAQR5-DT, SLC25A11,
SNAPC5, GPR137B, ENSG00000267581, SERPINA5, INIP, H2BC1, SBDSP1, PLEKHO2, WTIP, YME1L1, GNE, SORBS2-AS1, CNST, BCL9, LINC03021, LOC124901856, LINC01144, ENSG00000213866, RNU1-103P, NPM1, RABGAP1L, LINC02965, PHIP, NIFKP6, EEIG2,
ENSG00000225693, PDXK, VRTN, MANEAL, MAMSTR, ENSG00000213036, DHCR7, ELFN1-AS1, CSRP1-AS1, NAGPA, POLE3, ENSG00000229989, SLC14A1, LINC02958, LOC100506235, ENSG00000243193, RNU6-1256P, KLHL12, CALM2P4, ENSG00000267082, ENSG00000271412, LOC100420423, H3P19, RN7SL672P, ENSG00000271365,
LOC101929073, CCDC97, MIR4648, AP000911.1, ANK3, DEPDC4, DRC9, CST6, CA5BP1, BBS2, SYBU, ENSA, ENSG00000217027, KIF21B, ARMH1, SPOCK2, CCZ1, NANOS1, NCAM1, CYS1, DYRK3, GZMK, CD164, IGKV6D-41, ENSG00000226570,
POLR2J4, AC003965.2, CPD, DDO, ENSG00000281331, SH3GL3, EPHA3, ENSG00000226819, TRIM31, SNORD65, TMEM30A-DT, SCUBE1, ENSG00000280032, SEPTIN7P6, SMIM7, ZIC2, BTBD8, NLGN4X, KRT19P2, ENSG00000266907, ENO3, CYB5B, AC021016.3, FGD3, PPP1R8,
RASGRP1, ENSG00000232630, SPATA3-AS1, NUP98, RAD17, NKPD1, KRT8P9, WDR11, DNA2, BEX2, SLC12A9, ZNF28, ZNF786, PHYHD1, GRB2, SERINC5, MIR346, UBQLN1, ENSG00000215127, AC063965.1, DAAM2, AMPD1, SAP30-DT, GTF2H4, DRC3,
ZC2HC1A, SLC12A2, TMEM208, ENSG00000270555, NUP205, AIP, CLXN, ENSG00000204429, ENSG00000260905, AC009152.1, LOC124900210, TCP1, ENSG00000224620, MIR6817, ITLN1, AC007193.1, ENSG00000203761, FIRRM, RPIA, FAM227A, ENSG00000266561, CYP2T3P, ELP5, MIOXP1, ENSG00000230450,
ENSG00000280216, SAMD14, PNCK, KIAA1614, AC103740.2, ENSG00000267779, TLL2, MDM4, HLA-DPA1, ENSG00000241825, TIMM10, PLPP4, Vault-3, FAM120C, AL137798.1, ENSG00000235028, RPAP1, RNU5D-1, CCDC38, SVIL-AS1, TMPO, RNU6-132P, PLD2, ENSG00000222386, AL772202.1,
FCER1G, OPHN1, H2BC2P, IPO9, PDCD6IPP2, KRTAP4-3, KASH5, MLPH, EXOSC4, FAM174B, LINC02403, ENSG00000253242, KATNAL1, ODF1, USF2, RAMP2, RPL37AP2, GUSBP5, STOX2, RN7SL108P, CYP3A43, USP33, AL592464.2, ARHGAP25, DDX23,
ZNF295-AS1, PITPNA, MIR1302-3, ENSG00000255309, IRGQ, TMOD3, PABPN1, ENSG00000220347, IFT56, AC138956.2, RAD9A, ENSG00000269546, LINC02372, AL606970.2, RAD51AP2, CHD2, AQP11, RPS2P11, VWF, EEIG1, PSMD2P1, RN7SL794P, AC136475.8, GACAT3, ENSG00000257254,
ARMCX3, RNU6ATAC7P, PPP1R12B, TACR1-AS1, KRTAP9-10P, AP2B1P1, PIK3R2, BCL3, METTL21EP, HMGB3, CMPK2, COA6, KCNT1, TP53, YEATS2, CNPY2, PIGS, EIF4E2, PRSS22, EML1, KCNK15, ENSG00000241439, ENSG00000277968, UNC5B-AS1, THADA,
ENSG00000267182, ENSG00000250711, AC125494.3, ENSG00000229666, LINC01446, MYBPHL, MUC22, TSN, AL121760.1, OR2T3, SLC24A4, CTTNBP2, P2RX4, PRKCB, UGT1A11P, ENSG00000236176, WDR43, ARPC1AP1, NBAS, ERRFI1, SNORD38A, AC023509.3, NEK2-DT, NSD1, ENSG00000279916,
ENSG00000275942, RNU6-775P, P3H3, EMP3, PRKCQ-AS1, ENSG00000283084, ENSG00000279809, TRAPPC12, TMCC2, ENSG00000254917, CHRM3-AS1, AC008592.4, SOCS5, USP38, KRTAP10-9, RIPOR2, JPH1, ITGB8-AS1, KCTD2, STK10, ZC3H12A, ENSG00000275693, PHGDH, AL132655.3, CXADRP3,
IL19, SEC16A, ADGRL1, UBAC2, NUP188, ENSG00000279906, P2RY2, ENSG00000271490, ZSCAN12, DHODH, AC131009.3, PHOSPHO1, KHDC1, SEMA6A, NPL, ENSG00000230323, EMILIN2, PRXL2C, AC073389.1, ENSG00000283198, ENSG00000236869, ENSG00000249069, ENSG00000180867, MIR616, LINC02368,
ENSG00000258230, MYO3B-AS1, AC020917.3, AQP7, EPHA2, ADH5, FADS1, SLC29A4, RN7SL26P, AC108472.1, FLT3LG, AL357054.3, ZNF41, KRT15, THBS4-AS1, PAFAH1B2, SLC22A4, TNC, RBKS, LOC124901409, ENSG00000253536, APOL4, SMAP2, RNU7-10P, DPRXP2,
ENSG00000234556, ENSG00000223791, SDCBP2, UQCRBP3, PRPF19, ADGRE2, ENSG00000240875, UBE2V2P4, ENSG00000279173, ENSG00000248334, FAM149B1, SLC9A3P3, PLIN1, LOC105372430, RO60, RNU6-1297P, ENSG00000254554, TRAPPC3, ABCA1, ENSG00000260341, COXFA4, ENSG00000116957, GNAO1, ZBTB18, CAPN3,
GACAT1, AP001160.2, SLC51B, BSG, NME1-NME2, ZBTB40, RN7SL762P, CTSB, MS4A7, ENSG00000270727, SYVN1, AC105389.1, PPP1R17, ENSG00000255734, MS4A14, AC005229.4, ZNF542P, MT1P3, CNTNAP2, CCDC32, RGS6, AL592166.1, CHRNA5, MACROD2, CHML,
KCNC3, RNU6-834P, SMIM2-AS1, AL353801.2, LOC124903916, FAM174A-DT, ZNF16, TIMM17B, ENSG00000259900, ENSG00000240002, ENSG00000231706, NAA15, ENSG00000267334, BBS7-DT, ENSG00000283577, NCOA4, SPOPL, ACADVL, PSME2P4, AC012055.2, TBC1D30, GNAO1-DT, SSR4, LOC105374235, AL049651.2,
EPRS1, ENSG00000204529, AC073263.1, ABRAXAS1, AC055855.1, DAZAP2, AC004241.3, MRPL15, ENSG00000258357, ENSG00000226253, FLT1, FBXL12, N4BP1, ENSG00000215900, AL049777.1, ENSG00000258284, TEX26-AS1, ENSG00000230823, ZDHHC6, UPK1B, MASTL, NAPSB, RNF207, CASP6, CLCC1,
FAAH, LMBR1, ARHGAP12, CTDSP1, GADD45B, SEMA3B, LOC391092, ENSG00000139323, RTL10, TMEM97P1, SUN2, MUL1, EFCAB7, C1QTNF9B, FRG2KP, AL512662.1, IDE, TRIM59, PPP1R12A-AS1, FLG-AS1, SHF, TNS3, LINC01255, ENSG00000220960, MIR4729,
ENSG00000258120, ENSG00000237980, EYA3, GK5, RUFY2, ENSG00000259064, FAM76A, AC114956.1, H2AC11, SH2D2A, MIR6740, SMPD4P1, TNIP2, RN7SL160P, ENSG00000259848, ENSG00000226881, AC027514.1, ENSG00000258225, ABCF2, BDKRB2, ARID1A, MIR5591, MIR30E, ENSG00000213137, PPFIBP2,
ZCCHC8, OVOL3, ENSG00000215210, RBMS1, TMCO5A, LOC107984574, COQ5, NDUFS2, LOC124900423, AP006219.1, THSD4, LINC00661, KCNB2, RNU4-47P, C1orf87, ENSG00000235534, HERC1, ZC3H8, UBE3A, WDR64, ENSG00000231139, MIR30D, ENSG00000253779, ADCY7, LAYN,
TCEANC2, PSAT1P3, CDIPT, ENSG00000233751, MAGI1, AL122035.1, ART4, ZNF525, LINC00309, ENSG00000260012, MIR6715A, DYRK1A, ENSG00000232332, SIVA1, MFAP4, ZMYND19, NIFK-AS1, ENSG00000235720, ZBTB7C, NDUFA3, SPECC1, SAMD4B, AC113192.1, ENSG00000267595, RAVER2,
AC015818.5, PNPLA1, CXCL11, ELOBP1, AP001469.3, KRT18P63, RNF14, WDFY1, ANAPC10, OR10G9, C16orf46, LINC02210, IGHV1-2, EYA1, OR8J3, KLK14, AC126773.6, NEUROG2, HOXB-AS3, ABCC3, OR4D11, PBRM1, ZDHHC11B, ENSG00000228986, AFAP1-AS1,
IKBKB, MRPL42, IL23R, SNX33, GABRP, METTL5, ENSG00000213368, SEMA4C, RALYL, HDGFL2, RPL38, ENSG00000250331, LINC02662, MIR4733HG, ENSG00000279152, RN7SL49P, DHRS1, STIM2, PIGG, CYTH4, LINC01249, RPS26, ENSG00000236848, ENSG00000224322, LOC102724135,
LGALS4, GSTO1, FAIM2, UBE2D3P3, LINC00365, ENSG00000244039, ERAP1, ENSG00000225760, DEFB129, MRPS24, STT3A, SNHG32, SIX2, ZNF396, SIGLEC7, TRPM7, APC, AC004830.2, LINC00487, COX8CP1, ENSG00000237154, OGFOD1, OR7G1, ENSG00000234350, AC078883.2,
ANKRD29, SLC9A4, LGI1, ENSG00000241651, ENSG00000279075, ENSG00000226472, CDHR2, PABPC4, IGLVI-42, THBS3-AS1, LINC01348, RAB19, ENSG00000259235, CPA4, AL359878.1, MSANTD3-TMEFF1, CHL1, MATN2, ENSG00000248775, TTC39B, RAB9BP1, RNY3, ENSG00000241690, AC020978.6, GUSBP11,
SLC7A6OS, CHMP7, TMEM17, RNF139-DT, MIR4483, UBA5, ENSG00000263917, C10orf88, ERVK3-1, RBFOX2, IGLJ7, SNORA24, MAEL, IGLV2-14, XKR4, PEF1, MLXIPL, WDR83OS, MIR342, ENSG00000251298, HDAC6, ENSG00000229120, AL645608.2, RAB11FIP3, AC130650.1,
TEX53, ENSG00000224093, ENSG00000273129, ENSG00000235672, ENSG00000271853, PRSS30P, SIRT5, RHBDD2, TRAF3IP2, ENSG00000226355, KLRG1, NDST2, ENSG00000215840, SYPL1, ENSG00000271977, ENSG00000237336, SNORA16A, CEP57L1, PPFIA3, NECAB2, AC011815.1, CMPK1P2, RAB5IF, RNU1-52P, ENSG00000228616,
OR5M10, ACACA, AC022613.2, ENSG00000229947, RETSAT, PPIAP46, MSL2, EEF1B2P2, CDH10, AARSD1, AC131235.3, CYTH1, TTC12, AC012065.3, ENSG00000214041, CGA, UGT1A4, ADAT3, FOXJ3, ENSG00000278106, C11orf42, LINC01968, LINC02521, AC068189.1, RNA5SP146,
PRELID3B, SLC37A1, THRA, RNU7-151P, H1-9P, CDH26, SNORA3A, TESK2, JMJD6, CPEB4, DTL, ENSG00000236773, SLC26A9, ENSG00000248337, ENSG00000275871, RPS17, EBF1, DUX4L17, AC012317.1, AC027018.1, COX6A1, ENSG00000229239, LINC02980, AC073283.2, ENSG00000251508,
AL132857.1, FNDC3A, LINC01890, ENSG00000204188, HOXB3, IFNGR1, ENSG00000277599, TRDMT1, APPL2, LOC100129422, MYBPC1, ENSG00000270699, SLC9A8, HSPD1, CARS1-AS1, P2RX6, TLE4, LINC01821, IGLV6-57, STX16, JARID2-AS1, BX322234.2, ENSG00000236555, TOP3A, RPUSD2,
AC004803.1, ATP8B3, TAGLN, CYP4F12, GPHB5, LINC02569, SNORA3C, ROPN1L, ENSG00000224486, ENSG00000196295, ACSBG1, ENO1P1, MIR654, ITGBL1, ZNF502, AC012506.1, HPN, MIR30A, AC007513.1, PTMA, SH3RF2, AL121987.1, NECTIN2P1, PTMS, TPO,
ENSG00000235808, ENSG00000251162, AC015961.2, ENSG00000228611, AC105020.6, MSI1, MIR3136, FLVCR1-DT, KIF4B, PKMYT1, LINC02720, HEY1, CDC14B, CALCOCO2, PCED1B-AS1, BBS1, ENSG00000227413, GABPB2, SZRD1, SECISBP2, POLR1C, LYRM1, IL9R, UNC119B, ERBIN,
UFL1, RPS14P6, C19orf48P, ENSG00000224207, ZNF101P2, FLNC-AS1, ZMYM3, DDX59-AS1, MTCL1, AC021146.12, LOC100287290, CAPZA1, C1QA, SUGT1-DT, LYNX1, CLEC18A, EMSY, PSMD3, ENSG00000254816, LINC02213, CAGE1, ENSG00000237042, SLC60A1, SCFD2, USP29,
AL645941.1, ENSG00000241661, ENSG00000279939, ENSG00000276185, CCDC107, CD83, ENSG00000236388, HLF, SF3A2P1, ENSG00000224361, ENSG00000227073, GPRC5A, PDS5A, RNA5SP89, PLA2G12B, MAP1LC3B2, MIR597, ADAMTS13, ENSG00000225234, EPB41L3, ENSG00000232706, FAM216A, MAP1S, GKN2, SLAMF1,
ENSG00000249679, IL6, GALNT13, HOXD13, FAM3D, LOC105376412, KLF2-DT, RIOK3, UTP18, SEPTIN7P7, LPO, CHIC1, IFT88, FOXN4, ENSG00000231346, TEKT3, NR4A3, TRIM35, CD226, IKBKE-AS1, CPA5, DLL3, AC125421.2, LY9, ZFHX3,
ENSG00000271253, ENSG00000144158, IFI27, IGLV3-27, GANAB, KCTD16, ENSG00000254328, IDH1-AS1, ENSG00000282852, SUGT1P2, SFTPA1, ENSG00000225770, KDELR2, DDI2, ENSG00000257355, DCP1A, RNU6-792P, LOC100421173, COL6A4P1, EPB41L5, MED12L, PTCD3, LOC100288637, AC002470.1, RN7SKP12,
ENSG00000259592, CTCF, LRRC3, LOC100421257, CDC20-DT, IL4R, ATP2B1-AS1, TTN, EGR1, RPL23AP36, ENSG00000236355, ENSG00000255725, KLHL21, SLC25A5-AS1, LHX5, GTF2IP12, AC010969.2, ENSG00000280406, RPL23AP77, USP48, CDC42SE1, RPTOR, TXNRD1-AS1, AC027088.2, SHKBP1,
ENSG00000253218, HMHB1, DTNB, GPR160, GPSM3, ENSG00000213612, SH3BP4, ENSG00000250162, CAV2-DT, ENSG00000271181, ASIC1, ENSG00000258677, DNALI1, IGLVI-63, ANKRD46, KRTAP8-1, VAV3, AL390961.2, PTPRH, ENSG00000213061, COPZ2, TSPAN5, PPIA, SKAP1, GTF2IRD1,
ENSG00000274397, RNA5SP245, ENSG00000278487, DLX4, TALDO1, ZSCAN25, HOXB6, PLEKHB1, WASH3P, AL591848.3, AP005131.3, ENSG00000229013, ENSG00000256646, AC069542.2, ENSG00000187695, VSTM2A, HNRNPLP1, MTMR10, KCNIP2, IGF2BP2, AL133343.1, ENSG00000279557, RPS2P3, ENSG00000254537, CR1,
LINC00604, USP14, EFHB, ENSG00000229590, CUL3, RPS13P1, RBMS3, QSER1, ANKRD36, SOX7-AS1, AC002091.1, ENSG00000223657, SH3BP1, ENSG00000253552, RN7SKP172, RPL11, ENSG00000237682, AC008655.1, ZNF398, ENSG00000234041, ARPC1B, TTC39A, AC011498.1, AHSG, LINC00926,
MIR449C, DAND5, TMA7, RAC1P9, PEG10, THUMPD3-AS1, AC127496.5, OR11M1P, ENSG00000259722, PRR23E, AGTPBP1, UBE2V1P6, SLC68A1, IL20, PIP5KL1, UBL7, ENSG00000269786, ENSG00000234678, ENSG00000261645, VSIR, KCNJ14, CLHC1, KILH, SLC47A2, ENSG00000279970,
GGPS1, EMC9, ENSG00000231980, VPS26C, MIR5690, LOC124904809, CAPN1, GABBR2, MIR378E, SNHG12, ZNF90, AC099811.5, FAM180A, TMEM217, ADTRP, TSR2, ERCC6L2-AS1, MAP2K1, DBNL, BANF2, FRRS1, CXCL6, ENSG00000232467, RPL18AP9, DLEU2,
FURIN, RNU6-99P, ENSG00000280345, ENSG00000205794, IL34, ENSG00000232624, ENSG00000269082, LRP1, AC007881.3, RN7SL182P, SMAD3, ATP6V1B1-AS1, ENSG00000258527, TOR1B, ZNF394, COPS5P2, ENSG00000236818, ENSG00000063587, HHEX, OLA1, CPT1C, RNPC3-DT, SCARNA13, MIR1297, ZNF675,
LINC01775, AC005614.1, RNF10, TULP3, FXYD7, RNF166, STX6, LINC02898, SLC6A16, SBF2, RNA5SP427, ENSG00000282502, DDX11-AS1, AP000821.1, CA4, ADAR, CFAP251, ZNF600, IGLC2, ARMH3, MYO7A, GAB1, LYRM4, LOC102724684, AL450263.1,
ACTBP12, C1D, WDR93, ENSG00000266899, GMNN, MTA3P1, LINC02280, ST7-OT4, SYNRG, PHF11, ARRDC2, AC099681.2, SLC4A4, ENSG00000259227, ORMDL3, DCPH1, CCDC74B, CDH24, RNA5SP470, AP003064.2, AC034229.2, ENSG00000260404, LNCTAM34A, ZNF322, LINC00563,
AL159153.1, SPINT2, AGFG2, NARS2, PPIEL, ENSG00000258325, LRFN2, SLC3A2, ENSG00000248222, AIG1, DUSP29, HK3, AC114803.1, ATP5PD, IFNGR2, BCO2, BTN3A3, HAS1, CD244, TRIM15, THBS1, ENSG00000258754, LINC01637, ENSG00000278736, ENSG00000228445,
TULP4, ABCC6P1, ENSG00000250080, LOC100422519, ENSG00000157306, AL441943.2, ENSG00000279083, ENTPD7, RNVU1-6, MTND4LP30, BMERB1, NHLRC1, TIPRL, FANCD2P2, 5S_rRNA, HAVCR1, ZNF740, BRWD1, EEPD1, IRAK4, CDH23, CASC2, STRIP1, PNKD, USP34-DT,
BBC3, MARK2P19, ENSG00000249486, PLP1, ENSG00000255967, CREB3L2-AS1, MEIS3, MPDU1-AS1, STAU2, MIR7160, LINC00629, ENSG00000237716, AC022916.1, AC246787.2, TMED4, ENSG00000238137, ADAMTS7, MIR187, GNAQ, MIR205HG, KXD1, FAXC, KRTAP6-3, ASS1, DDX19B,
MPIG6B, TSNAX-DISC1, MIR376C, AC020659.2, UNC93A, ENSG00000269514, ENSG00000228323, MIR412, YTHDF2, KPNA6, RNF32-DT, TMEM109, MCM3, KRT87P, TBC1D25, SYT7, PJA1, ENSG00000256984, CCRL2, SPTLC1, ENSG00000274212, BCL11A, AL591845.1, LOC105372753, ENSG00000258074,
PDRG1, C2orf42, GLYCAM1, RPS27P5, AP005329.3, AC024257.5, MIR5009, KRT9, ENSG00000275589, ENSG00000260742, ENSG00000237426, MAP1LC3A, RN7SL554P, USP41P, RHCE, ENSG00000216753, AC018878.1, ENSG00000255669, VAMP4, PIP4K2B, SEC23B, GATA3, ZNF566-AS1, ENSG00000253120, ABHD14B,
ENSG00000234352, ENSG00000260682, ENSG00000259022, ULK4, AL049795.2, ILRUN, MIR585, DOP1A, ENSG00000264907, SMIM14, OTUD6B, ELAC1, AP3B2, ENC1, DEDD, ENSG00000214018, STOML1, AC245427.1, ENSG00000262271, EIF5B, ENSG00000225302, UBE2Q2, KRT18P32, AC021439.1, ENSG00000226822,
NDRG1, DOLK, HNRNPK, RPL7P49, CCT8P1, VWA8, AKNA, AL139193.1, TIMP1, RN7SL429P, ENSG00000231764, RFX5, GFM1, OGT, TGFB2, NMNAT1, AC009126.1, RPL23AP52, LIX1L-AS1, OR10AD1, ENSG00000236928, PIGUP1, CLDN12, DOCK7, LGI4,
ENSG00000278102, CKB, ABCA8, RBM47-AS1, RABEP2, HMGN1P10, ENPP7P4, ESRRG, BCAP31, SFTA2, LIPE, TCTN3, NELFE, TBC1D8, ENSG00000239917, REX1BD, ZCCHC3, ENSG00000229931, DDX5, RXFP3, CFAP65, KIRREL1, METTL6, PHOX2B-AS1, RN7SL340P,
PPARG, NUDT16-DT, ENSG00000267561, MYO15B, COLEC12, ENSG00000235785, SLC35F5, AC104365.2, ENSG00000242272, SPATS2, MYCBP2, MARK3, ENSG00000235064, ENSG00000279852, NFASC, LINC02671, CDK5RAP3, TLK2, NPRL3, SUPT7L, CYP19A1, GNB1, TMEM67, CDC14C, SPCS2P1,
LINC02961, UBE3B, TMSB15B, ENSG00000224864, RNU6-878P, POM121C, HHAT, NFKBIL1, ADGRB2, CHRNA1, ENSG00000232654, KDM4D, ENSG00000232874, ENSG00000280168, ENSG00000228218, MIR4433B, TESMIN, OR51B8P, GNG12-AS1, TFAP2A, DAG1, ENSG00000255968, RARRES2P6, ENSG00000239912, FTSJ1,
DSCR10, ENSG00000274353, PRPF31, IL18BP, ENSG00000230132, CROCC, SMAD9, LINC01732, SCN7A, SYT1, ENSG00000235084, SLC3A1, AC092755.1, ENSG00000216523, DGAT2L7P, PPP4R2, MDFIC, ENSG00000240435, RNU1-19P, ENSG00000217447, ENSG00000214077, EZH1, COMMD6P1, ENSG00000240490, OTOG,
ZNF610, RN7SKP188, CPNE1, SSX5, GRPEL2, AC016027.1, ENSG00000275929, ZDHHC4, NTN1, AL627171.1, LINC01149, USP8, SHLD2P1, AC019118.2, TRAJ9, MIR3943, ENSG00000279011, CT62, IGLV3-25, ENSG00000256966, ADAM29, EIF4A1P12, ENSG00000169253, PSMB6, FADS2,
AKAP10, ENSG00000261559, SAG, ENSG00000259434, RNU6-197P, FKBP9P1, PI16, AC099343.2, AC008406.1, RASA1, AL162258.2, FAM111B, RFT1, DDX27, MAP2K5, NLGN1, PDHB, HNRNPA3P11, GNA12, KEAP1, AP003785.1, LRIT1, GAREM1, LOC124902769, ENSG00000270957,
LRRC37A6P, SNX18, ENSG00000253913, AMPH, COMMD4, TLR12P, C5orf22, LOC101928532, KIF5A, TOMM20, DECR2, ENSG00000267287, OR13C8, FNIP2, LINC01872, SF3B3, CACUL1, ENSG00000225673, LINC02901, RPL36A-HNRNPH2, RN7SL387P, SIGLEC9, GINS3, ENSG00000264193, DPH1,
TMEM150A, AC010719.1, MED28, VPS8, ZNF561, ENSG00000232756, OR51D1, ENSG00000249516, SRP19, IGLV5-45, BYSL, RALB, PCBP3, ENSG00000254363, DIP2C-AS2, VAMP3, RRM2P2, POU2F2, SFXN4, VAC14, ENSG00000250517, ENSG00000279420, RPL36, GLI3, SERHL,
ELMOD3, ENSG00000239602, SLC5A11, PIGX, SNORD56, AZU1, FAM20B, PLPP5, GIGYF2, RPS16P3, ENSG00000276385, ZMYM2, ENSG00000232454, ENSG00000237719, SUGT1, THAP12P3, ENSG00000251301, DPY19L4P1, ENSG00000262031, RNU6-206P, LOC100420839, AP006621.1, OR7A11P, LOC100420966, ENSG00000232208,
VGLL4, ENSG00000268267, RNA5SP330, TMEM269, LOC124900400, ENSG00000217566, ANKRD45, GTF2H3, CAMK2D, SFT2D3, AGL, CIP2A, FAM120B, SLC22A23, RPS11P7, ENSG00000250602, CD276, AC015849.4, UBL4A, AC008280.3, BPHL, SNORD1A, RNY4P6, RARS2, ENSG00000214812,
GARIN2, MARK1, SNORD84, ENSG00000274820, RNF139, CPEB3, MREG, ENSG00000197258, ENSG00000280125, MEF2C-AS1, AP001619.1, REM1, ZBED8, MAP2K4P1, VPS33B, YTHDC1, DUTP6, S100A4, C1orf198, MCM10, ENSG00000236307, ENSG00000235182, BOLA1, CHCHD3, FRG1HP,
DIAPH1, PNMA2, LINC02880, LMAN2, LOC101929269, NECAP1, PIK3CB, AC026785.2, CCDC14, TMEM63B, FGL1, ZFP28, ADCY10, ENSG00000270427, BTRC, AC005856.1, DUX4L32, SYNE1, LAP3P2, GABRA1, TRBV4-1, C8orf82, AFF1, AKAP3, INTS2,
ENSG00000261614, AC093627.1, ENSG00000245768, ENSG00000226701, ANTXR2, LINC01664, FKBP9, VIL1, ENSG00000229291, ENSG00000220643, ZNF711, LOC107984010, NDUFB11P1, ENSG00000231822, ENSG00000251066, APBA2, LOC100507336, ANGPTL2, LINC02043, ZNF232-AS1, CYP2A7, RNU6-1068P, ENSG00000235775, ENSG00000262140, H3C9P,
LINC00424, ENSG00000166272, C22orf46P, KRT79, ENSG00000103472, LINC01254, ENSG00000234177, ZNF566, LINC01304, SMCO4, ANG, MSRB2, ZBTB24-DT, ENSG00000261776, CRTC1, CCL18, GBP3, PURA, SEPTIN9, NBPF8, ATXN2, PDGFD, ZNF774, RPLP0P2, DACT3,
ENSG00000234494, ENSG00000253455, SCMH1-DT, ENSG00000182625, ARL14EPP1, SCML2P1, LOC646548, RPL34-DT, LOC105379178, LOC339298, ENSG00000229497, KRT27, AC009229.1, ZCCHC10, ENSG00000230244, WDR49, HNRNPA3P12, CETN3, AC068234.3, ZBTB4, LOC124903372, LOC124900555, TMEM14A, ENSG00000234174, ACAD11,
C22orf42, LCOR, ATG16L1, ENSG00000253720, ASTE1, ENSG00000283356, SPATA31G1, AC007608.2, ILRUN-AS1, HSPA4, ELOCP24, AC087399.1, CLEC16A, CNPY1, CPNE7, PLAUR, TNKS, LEUTX, SRFBP1, ENSG00000215905, ENSG00000254465, TPM1, ENSG00000282381, LOC105372441, COL21A1,
MYO16, ENSG00000231120, NABP1, LINC00570, SORD2P, ENSG00000258967, ENSG00000231470, CARD10, CISD2, DNAH2, TCF7L1, CAMK2A, ENSG00000256843, CD3G, KRT18P56, AC019257.2, HOMER2, ENSG00000227709, LTBP1, SLC37A3, OLFML2B, AC008878.3, RPS15A, POLDIP3, CYP2R1,
JHY, LINC01969, NFYC, WDR27, FLNB, DHDDS, ENSG00000283366, AL359636.2, TRPC2, USH1C, ENSG00000259430, ENSG00000255513, FGFBP2, ENSG00000223519, NDUFS1, ENSG00000259874, MSGN1, WNT16, WIPF1, GLYCTK, DHPS, ENSG00000237298, ENSG00000223948, IGHV7-34-1, QTRT2,
FBN3, LOC100421868, FCHO1, ENSG00000249212, ENSG00000272822, CLIP2, SPAG4, ZIC4, AC008992.1, BST1, CCNY, RNF17, ENSG00000277694, ENSG00000226987, ZC3HC1, EIF3E, RNA5SP46, KLK6, ZNF614, ENSG00000269148, FAM135A, CUL4B, ETV6, ENSG00000259405, PRR27,
C2CD2L, DNTT, ENSG00000073905, RCHY1, ENSG00000184012, EXOSC1, TMEM168, ENSG00000258999, EGLN3, CEP126, ITGB7, ENSG00000234816, VPS51P1, ENSG00000236741, ENSG00000226411, ENSG00000255916, EPAS1, ENSG00000256159, ENSG00000256799, TAC3, COX5A, PPA1, LOC100422300, RPL32P7, RPL36A,
E2F4, ENSG00000273345, RFX5-AS1, LRRC9, PRTG, KLF6, TRMT61B, RNU6-40P, ENSG00000231292, MDC1, VAX2, AEBP1, VPS39, ENSG00000231837, ENSG00000232687, CDK4, RDH11, MTX1LP, KAT6B, CRACD, PGF, MIR3189, GPRC5C, ACAD10, LNX1-AS2,
ANKRD34A, WDR7, RPL27A, CROCCP3, CTDSP2, ENSG00000229704, COQ6, AC093249.2, POLR1H, AKAP13, B3GNT3, GSE1, SKAP2, PLEKHM3, ZNF271P, SIK3, MSANTD3, LOC102724087, ENSG00000259657, SYNGR4, ENSG00000181355, YPEL4, MIR7-2, CELA2A, MRPS6P1,
RN7SL377P, ENSG00000243495, FBLIM1, AC105046.1, BCL2L2-PABPN1, TSACC, HRCT1, ENSG00000183514, CCDC59, FLJ12825, ZC3H14, RBM24, CCDC192, SOS2, MTMR9, HMCN1, ROCK1, ENSG00000282508, SNORD88C, PRR18, FJX1, ENSG00000213522, PTGFRN, ENSG00000250474, PCDHB2,
GHRHR, RRP12, KIAA0232, ATPAF2, DNAJC21, IL5RA, NDUFS3, RNU6-287P, THEM5, ENSG00000232605, BPTF, ENSG00000237323, RIT1, ENSG00000220157, TTBK1, HYLS1, HPN-AS1, MIR370, TH2LCRR, RNPC3P1, WIPF2, RPL17P4, AC099786.3, PCBP1-AS1, RPS21P7,
CD52, LOC107986448, MDC1-AS1, HSPD1P5, GCNT3, CD9, GJE1, CCNT1, COG8, GTF2IRD2, NPEPPS, TIA1, ENSG00000224172, ATP5MFP2, KCNH2, ZNF460-AS1, ENSG00000202512, NRM, ATF2, ENSG00000227836, LRRFIP1, SLC39A1, COL1A1, UGT1A5, LRRN2,
ERCC6, MRGPRX5P, RPS16P2, GET4, ENSG00000230994, SLU7, RNF121, ENSG00000265545, ACTR3P2, ENSG00000279741, ENSG00000230311, PPIAP10, MRPL9, DLG4, TTC24, IL36RN, ECI2, MIR3913-2, HERPUD1, MIR138-1, RAPGEF4, ANXA11, SRRM4, AMD1, PIM1,
LNCROPM, GALNT14, ENSG00000269032, RNU4ATAC12P, AC011939.3, SAE1, DDX18, AC004839.2, ENSG00000279430, OCM, AKAP19, SNRPA1, PLCH1, ENSG00000255541, RNU11, ENSG00000278778, ABCE1, LINC01485, BRD3, RDH16, UBASH3B, PDLIM5, NOG, RN7SL3, PFKM,
AC079779.1, G2E3P1, ABLIM2, ZNF652, SMAD2, ISL2, KPNB1, B4GALT6, DDX60L, RN7SL285P, ENSG00000249740, ENSG00000253512, ZNF841, CIMIP2C, ENSG00000227036, HERPUD2, AC004584.3, CHRD, GGNBP2, NKTR, AC087222.1, PI4KA, LOC107985659, ENSG00000270690, LINC02418,
PIK3AP1, EPM2A-DT, CPEB1-AS1, ATP5F1A, RNY4P29, ZNF473, ZGPAT, AP001007.3, RTN1, ZNF222, PIM3, ENSG00000267153, WNK1, FOXD1, LOC124900441, OAZ3, LINC02138, BTBD9-AS1, HTR3B, PCSK1, TCOF1, NUP93, AC099518.2, ENSG00000229658, ENSG00000204670,
NEUROD4, BRSK1, AC004241.4, ENSG00000229407, MIR3165, RPL7AP47, TAGLN2, PEX5, PPARD, FTH1P25, LOC100420683, BAIAP2, RNU5E-6P, ENSG00000254765, ROR1, RNA5SP469, MIR2113HG, UNC93B1, DAB1, GLCCI1, LOC124904917, ZCCHC24, FCAMR, MIR1244-3, RUSF1

Factor: WT1 (WT1 transcription factor)
